Organism: Rattus norvegicus
Source: miEAA, miRWalk GO mature

microRNAs (16):
rno-let-7a-5p, rno-let-7b, rno-let-7b-5p, rno-let-7c-5p, rno-let-7d-3p, rno-let-7i, rno-let-7i-5p, rno-miR-129-5p, rno-miR-132-3p, rno-miR-138-5p, rno-miR-185-5p, rno-miR-223-3p, rno-miR-320-3p, rno-miR-338-3p, rno-miR-382-5p, rno-miR-92a-3p

microRNA set: GO0097110 scaffold protein binding
